Organism: Gallus gallus
Source: Gene Ontology annotations
Aspect: biological process
Evidence codes: IEA electronic annotation

Genes annotated directly (1):
- WBSCR22 (Williams-Beuren syndrome chromosome region 22): involved in, IEA

GO term: rRNA (guanine-N7)-methylation
The addition of a methyl group to the N7 atom in the base portion of a guanine nucleotide residue in an rRNA molecule.
Identifier: GO:0070476
Parent terms: is a RNA (guanine-N7)-methylation; is a rRNA base methylation
